Organism: Nakaseomyces glabratus CBS 138
Source: Gene Ontology annotations
Aspect: molecular function
Evidence codes: IEA electronic annotation

Genes annotated directly: enables, IEA (9):
- CAGL0I03718g
- CAGL0A03718g
- CAGL0H08932g
- CAGL0M03531g
- CAGL0I08833g
- CAGL0K11088g
- CAGL0J10340g
- SEC28 (coatomer subunit epsilon)
- CAGL0I03454g

Further genes annotated to more specific terms (78):
- CAGL0G07227g
- CAGL0G09713g
- CAGL0G03575g
- CAGL0F01045g
- CAGL0F02937g
- CAGL0B01203g
- CAGL0J01463g
- CAGL0J09086g
- TIR3 (Tir3p)
- CAGL0L08110g
- CAGL0C04411g
- CAGL0I06644g
- CAGL0K03135g
- CAGL0A00979g
- CAGL0L06886g
- CAGL0H08976g
- HHF1
- LSU
- TIR6
- CAGL0G01826g
- CAGL0G06490g
- CAGL0C04389g
- CAGL0G05940g
- CAGL0M02695g
- CAGL0L08118g
- CAGL0J05214g
- CAGL0H04521g
- CAGL0K11440g
- PIR1 (PIR1)
- HHF3
- CAGL0I01826g
- HTB1 (histone H2B)
- HHT3
- TIR5
- RPL9B
- PIR4
- CAGL0K12826g
- CAGL0L08114g
- CAGL0M00814g
- HHF2 (histone H4)
- CAGL0G02079g
- RPL28 (60S ribosomal protein uL15)
- CAGL0K02123g
- CAGL0B01793g
- CAGL0M02849g
- CAGL0G02475g
- CAGL0K06567g
- CAGL0M06523g
- CAGL0J06798g
- CAGL0M03773g
- CAGL0K04587g
- SSU
- CAGL0I00792g
- CAGL0G08173g
- CAGL0K00671g
- CAGL0G09130g
- CAGL0B04257g
- HHT2 (histone H3)
- CAGL0H03883g
- TIR1 (SRP1/TIP1 family protein)
- TIR2 (SRP1/TIP1 family protein)
- CAGL0J03234g
- CAGL0C01435g
- HHT1 (histone H3)
- CAGL0M03861g
- CAGL0H08734g
- CAGL0L09130g
- HTZ1 (histone H2AZ)
- RPL16A
- CAGL0K07414g
- CAGL0E02013g
- VAR1
- CAGL0A03278g
- CSE4 (centromeric DNA-binding histone H3-like protein CSE4)
- CAGL0M12408g
- TIR4
- CAGL0K06149g
- CAGL0M10241g

GO term: structural molecule activity
The action of a molecule that contributes to the structural integrity of a complex.
Identifier: GO:0005198
Parent terms: is a molecular_function
Child terms with annotated genes: structural constituent of ribosome (52); structural constituent of cell wall (11); structural constituent of cytoskeleton (1); structural constituent of nuclear pore (2); structural constituent of chromatin (12)
